# cell adhesion molecule binding

Organism: Homo sapiens
Source: Harmonizome dataset GO Molecular Function Annotations 2015
Set type: molecular function

Interacting selectively and non-covalently with a cell adhesion molecule. (Gene Ontology, GO_0050839)

Genes (170):
NPNT, LAMB2, ICAM5, ITGB5, IGF1, ITGA5, NISCH, LAMA5, DSG2, VTN, PTPRM, JUP, ITGB1BP2, NLGN1, ACTN1, NLGN4Y, ERBIN, THY1, L1CAM, FBLN5, POSTN, ADGRL1, CD9, FAP, TLN1,
FXYD5, OLFM4, NEO1, MMP14, DSP, SFRP2, NUMB, ITGB7, CCN1, TIMP2, ITGB3, VCAM1, FN1, COL16A1, NRXN3, ICAM1, ADAM23, CCN6, CDK5R1, FERMT3, CTNND1, DST, UTRN, ADAM22, CTNNAL1,
COL5A1, CPE, ADAM9, S1PR3, DAB2, CD226, ICAM3, GFAP, TSPAN4, FGG, MADCAM1, CALR, LYN, ICAM4, PTPRT, NECTIN1, TGFBI, COL3A1, SYK, PTPN2, TNXB, PVR, CD1D, VWF, CDH1,
ADAMTS13, SELL, NPTN, ACTN2, CTNNA1, NECTIN2, SLC14A2, ITGB1BP1, COL4A3, TBC1D2, GSK3B, CADM1, PSEN1, CTNNB1, ITGA3, FGA, MMP24, TRPC4, ANK3, ITGA2, PKP3, S1PR2, ADAM10, ADAM17, VCL,
CIB2, CCN3, CTNNA2, NDRG1, CAMLG, ILK, SEMA7A, SRC, NRXN1, EMP2, LTBP4, NLGN3, NLGN2, EGFR, ADAMTS8, CCN2, CXADR, ADAM8, APC, ICAM2, LAMB1, P2RX4, KDR, CD46, ADAMTS5,
CCN5, DMP1, PLPP3, ITGB1, PROM1, ADAM15, JAM3, ACTN4, ESM1, PTPRD, MFGE8, TNN, ITGA4, NRXN2, EDIL3, ANXA7, ACTN3, FCER2, SDCBP, CD151, ITGA7, ADAM11, EZR, CTNNA3, ANGPTL3,
CCN4, EGFL6, ADAM2, ITGB6, ECM2, FGB, PXN, NLGN4X, MSN, GPNMB, ITGB2, CDH13, THBS4, ITGA6, THBS1, AFDN, FER, JAML, NECTIN3, ITGAL

Link: http://amigo.geneontology.org/amigo/term/GO:0050839
